# sensory neuron axon guidance (GO:0097374)

Organism: Danio rerio
Source: FishEnrichr library GO Biological Process GeneRIF Predicted zscore
Set type: genes predicted for the term from their co-expression with genes already linked to it

Genes (92):
- arxa (aristaless related homeobox a)
- ascl1b (achaete-scute family bHLH transcription factor 1b)
- atp1a2a (ATPase Na+/K+ transporting subunit alpha 2a)
- atp2a1 (ATPase sarcoplasmic/endoplasmic reticulum Ca2+ transporting 1)
- boc (BOC cell adhesion associated, oncogene regulated)
- cav3 (caveolin 3)
- cdh2 (cadherin 2, type 1, N-cadherin (neuronal))
- cdon (cell adhesion associated, oncogene regulated)
- chrnd (cholinergic receptor nicotinic delta subunit)
- col11a2 (collagen, type XI, alpha 2)
- col12a1a (collagen, type XII, alpha 1a)
- col18a1a (collagen type XVIII alpha 1 chain a)
- col1a1a (collagen, type I, alpha 1a)
- col1a1b (collagen, type I, alpha 1b)
- col2a1a (collagen, type II, alpha 1a)
- col2a1b (collagen, type II, alpha 1b)
- col4a5 (collagen type IV alpha 5 chain)
- col4a6 (collagen, type IV, alpha 6)
- egfl6 (EGF like domain multiple 6)
- epha4a (eph receptor A4a)
- evx2 (even-skipped homeobox 2)
- ewsr1a (EWS RNA binding protein 1a)
- fbn3 (fibrillin 3)
- fgfr2 (fibroblast growth factor receptor 2)
- flot2a (flotillin 2a)
- fras1 (Fraser extracellular matrix complex subunit 1)
- frem1b (Fras1 related extracellular matrix 1b)
- frem2a (FRAS1 related extracellular matrix 2a)
- frem3 (Fras1 related extracellular matrix 3)
- fzd2 (frizzled class receptor 2)
- gbx2 (gastrulation brain homeobox 2)
- gli1 (GLI family zinc finger 1)
- gli2a (GLI family zinc finger 2a)
- gli2b (GLI family zinc finger 2b)
- gsk3ba (glycogen synthase kinase 3 beta, genome duplicate a)
- hmcn2 (hemicentin 2)
- igf2bp1 (insulin like growth factor 2 mRNA binding protein 1)
- isl2a (ISL LIM homeobox 2a)
- itga8 (integrin subunit alpha 8)
- itgb1a (integrin subunit beta 1a)
- jam3b (junctional adhesion molecule 3b)
- lamb1a (laminin subunit beta 1a)
- lrp5 (low density lipoprotein receptor-related protein 5)
- mab21l1 (mab-21-like 1)
- macf1a (microtubule actin crosslinking factor 1a)
- matn1 (matrilin 1)
- mdka (midkine a)
- mef2ca (myocyte enhancer factor 2ca)
- meis1b (Meis homeobox 1 b)
- meis3 (myeloid ecotropic viral integration site 3)
- mmp15b (matrix metallopeptidase 15b)
- myh10 (myosin, heavy chain 10, non-muscle)
- mylpfa (myosin light chain, phosphorylatable, fast skeletal muscle a)
- myo18aa (myosin XVIIIAa)
- myo1b (myosin IB)
- ngs (notochord granular surface)
- notch3 (notch receptor 3)
- nr2f1a (nuclear receptor subfamily 2, group F, member 1a)
- nr2f2 (nuclear receptor subfamily 2, group F, member 2)
- otpb (orthopedia homeobox b)
- plod1a (procollagen-lysine, 2-oxoglutarate 5-dioxygenase 1a)
- ptch1 (patched 1)
- rapsn (receptor-associated protein of the synapse, 43kD)
- robo2 (roundabout, axon guidance receptor, homolog 2 (Drosophila))
- rpl5a (ribosomal protein L5a)
- sema3aa (sema domain, immunoglobulin domain (Ig), short basic domain, secreted, (semaphorin) 3Aa)
- sfrp2 (secreted frizzled-related protein 2)
- shox (shox homeobox)
- six3b (SIX homeobox 3b)
- slc6a5 (solute carrier family 6 member 5)
- slc6a9 (solute carrier family 6 member 9)
- slit3 (slit homolog 3 (Drosophila))
- smyd1a (SET and MYND domain containing 1a)
- smyd1b (SET and MYND domain containing 1b)
- smyhc1 (slow myosin heavy chain 1)
- sox4b (SRY-box transcription factor 4b)
- sox5 (SRY-box transcription factor 5)
- sox9a (SRY-box transcription factor 9a)
- sparc (secreted protein, acidic, cysteine-rich (osteonectin))
- sptan1 (spectrin alpha, non-erythrocytic 1)
- stac3 (SH3 and cysteine rich domain 3)
- tbx2b (T-box transcription factor 2b)
- tet3 (tet methylcytosine dioxygenase 3)
- tfap2a (transcription factor AP-2 alpha)
- thbs4b (thrombospondin 4b)
- tmod4 (tropomodulin 4 (muscle))
- tnnt3a (troponin T type 3a (skeletal, fast))
- top2b (DNA topoisomerase II beta)
- vdac2 (voltage-dependent anion channel 2)
- vsx1 (visual system homeobox 1 homolog, chx10-like)
- vsx2 (visual system homeobox 2)
- vwa2 (von Willebrand factor A domain containing 2)
